Ovarian Infertility Genes(Homo sapiens)
Homo sapiens, Harmonizome dataset WikiPathways Pathways 2014

Link: http://www.wikipathways.org/instance/WP34_r72115
Set type: pathway

Genes (32):
- ESR2 (estrogen receptor 2)
- VDR (vitamin D receptor)
- CEBPB (CCAAT enhancer binding protein beta)
- CCND2 (cyclin D2)
- NCOR1 (nuclear receptor corepressor 1)
- MLH1 (mutL homolog 1)
- PGR (progesterone receptor)
- LHCGR (luteinizing hormone/choriogonadotropin receptor)
- PRLR (prolactin receptor)
- GJA4 (gap junction protein alpha 4)
- ZP3 (zona pellucida glycoprotein 3)
- INHA (inhibin subunit alpha)
- ATM (ATM serine/threonine kinase)
- PTGER2 (prostaglandin E receptor 2)
- DMC1 (DNA meiotic recombinase 1)
- FIGLA (folliculogenesis specific bHLH transcription factor)
- BMPR1B (bone morphogenetic protein receptor type 1B)
- GDF9 (growth differentiation factor 9)
- CDK4 (cyclin dependent kinase 4)
- SMPD1 (sphingomyelin phosphodiesterase 1)
- CYP19A1 (cytochrome P450 family 19 subfamily A member 1)
- SYNE2 (spectrin repeat containing nuclear envelope protein 2)
- EGR1 (early growth response 1)
- TBP (TATA-box binding protein)
- DAZL (deleted in azoospermia like)
- ZP2 (zona pellucida glycoprotein 2)
- MSH5 (mutS homolog 5)
- CDKN1B (cyclin dependent kinase inhibitor 1B)
- FSHR (follicle stimulating hormone receptor)
- NRIP1 (nuclear receptor interacting protein 1)
- SMAD3 (SMAD family member 3)
- NR5A1 (nuclear receptor subfamily 5 group A member 1)
